negative regulation of chromatin silencing
Homo sapiens, miEAA, miRPathDB GO Biological process mature

microRNAs (2):
hsa-miR-125b-5p, hsa-miR-877-5p
